VSX1 (visual system homeobox 1)
Homo sapiens, ChEA3 tissue library, hematopoietic

Content: genes co-expressed with the factor in samples of this tissue

Co-expressed genes (300):
RP11-109F19.1 RP11-782E2.2 PTP4A1P5 RP11-774G5.1 CDCA4P2 BRWD1P3 CTD-3216D2.4 IL38 PIN1P1 RP11-350G24.2 RP11-465K4.4 GAPDHP36 LL22NC03-84E4.13 HSPE1P20 RP11-574E24.3 RP11-95I19.2 RP11-187E13.3 RARRES2P8 RPUSD1 RP11-381O7.3 VN1R65P SFR1 OFD1P8Y SERBP1P4 CEP164
DUX4L4 EIF4A2P5 KAT6B RANBP3L NPTX1 AC092580.1 RBMY2FP RP11-412B14.2 WDR70 CLSPN GTF2IP3 OFD1P15Y AC108938.3 MYMK RP5-1097F14.1 NAPSA C1QL1P1 RP11-18M17.1 C20orf141 CALM1P2 DROSHA FLRT2 AC006960.5 C2orf69P1 GRPR
AL662852.1 AL929561.1 BX248413.1 CR388407.1 CR547123.1 CR933783.1 RP11-455G16.1 NHLH2 RP5-1099C19.2 APBA1 RP3-412A9.12 IDE RP11-123N4.4 SLC5A4 FAM151A FAM106A SSU72P6 AC129778.2 MYH4 SERBP1P2 OLIG3 ST3GAL5 CFAP299 SH3YL1 PPARD
BCAR3 CNTLN LRRC37A14P FOCAD AC007562.1 CH17-78J1.1 TRIM60P9Y POLR1G DLEC1 SOX13 SEMG2 NPDC1 TGM5 RASEF SLC19A4P FGGY ASIP OAZ3 FAM90A25P GOLGA2P11 CHST9 VN2R3P GGT6 RFX3 DTNB
PTPRK TMPRSS4 TERB1 HMGB1P5 SGCA BCAS3 ZNF486 EPN2 ZBTB8A TMEM38A NAV3 GUCY2C ZNF114 FAM135B ZNF554 MAPK8IP2 RBBP8 NACAP8 ACAP1 MYH2 ZNF713 DOCK8-AS1 LYRM7 RP11-114G11.3 KB-1980E6.2
MDS2 UQCRHL TMEM39B IYD ZNF716 DOCK11 TTPA SDHAF4 RP11-235E17.2 CNTN4 CCDC144CP CTD-2262B20.1 ADAMTSL2 PKD1L2 FBXL21P PPIL6 KATNBL1P4 OPRM1 TACC2 RP11-146N23.1 MRPS35P3 DNAH7 IFNE RBM28 RP11-572P18.2
TMEM239 RP11-244H18.4 PRY RPL30P9 PGBP RP13-147D17.1 SHFL CA5A POTEM NKPD1 SMC3 BRD3OS ALPP C4orf17 CALHM5 SLC44A5 CNTNAP3 STX10 NDST3 PCDH17 MYO1H MYOZ3 ABAT CGAS SNTN
SPIRE2 BEND2 PRY2 FCF1 CCDC198 CFAP144P1 AKR1D1P1 LSM11 GDA CHRNB3 ZFP42 MMRN2 TESK2 MYO15A ABHD18 RP11-203I2.2 DCP1A RNF121 RP11-829H16.5 GRIK2 ADAMTS16 HEMK1 STRA6 ZNF200 NFASC
PRR27 HCAR1 LRRC10 NUP58P1 PEAK1 ADGRG2 STMND1 AL354828.1 BCAM PUS7L FBXO16 AGMAT AVIL DAAM2 AL353662.1 TRIM73 CD55 AC004076.7 EVPL DRC5 STIL RP11-286N22.8 HMGN2P46 SYNPO2L RBFOX3
AL049794.1 AAK1 MAN1A2 FAM161B PRAMEF34P TSPAN10 ELF3 IGHVII-23-1 FGFR2 SLC27A1 SLC13A5 RP11-15G8.1 SLC4A8 SULT1C2 ST8SIA5 MSANTD1 FBLIM1 NFATC2IP PCDHGA5 TMEM106B DLK2 ZBED11 BICRA MOBP P3H4
CYP4F8 SLC29A4 ST8SIA1 POPDC1 TLCD2 ATP1B4 TTI2 SDR42E1 INF2 RP1-296G17.3 RPL23AP26 CDHR4 CYP20A1 USHBP1 RNF207 KLB RP11-58E21.1 LGALS7 NARF FSIP2 P2RX5-TAX1BP3 ADH1C AC092568.1 RIMS2 C3orf18
CECR2 PPP1R3G LILRA4 LPXN IL12RB1 RP11-357E16.1 VEGFB RP11-177B4.1 HOATZ ADCY2 MAPT RERG MYOM3 SYT16 RP11-296C13.1 CTD-2206N4.4 CYP1A2 RP11-360A9.3 ZNF843 YBX1P6 KCTD1 RAB42 A2ML1 KIR3DX1 SLC35E1
